Organism: Homo sapiens
Source: miEAA, miRWalk GO mature

microRNAs (96):
hsa-let-7b-5p, hsa-miR-98-5p, hsa-miR-484, hsa-miR-301a-3p, hsa-miR-375-3p, hsa-miR-652-3p, hsa-let-7d, hsa-miR-130a-3p, hsa-miR-1296-5p, hsa-miR-342-3p, hsa-miR-425-5p, hsa-miR-130b-3p, hsa-miR-186-5p, hsa-miR-335-5p, hsa-miR-16-5p, hsa-miR-374b-5p, hsa-miR-18a-5p, hsa-miR-192-5p, hsa-miR-30d-5p, hsa-miR-17-5p, hsa-miR-877-3p, hsa-miR-93-3p, hsa-miR-519a-3p, hsa-miR-30a-5p, hsa-miR-107,
hsa-miR-21-5p, hsa-miR-193b-3p, hsa-miR-331-3p, hsa-let-7c-5p, hsa-miR-154-5p, hsa-miR-342-5p, hsa-miR-149-5p, hsa-miR-23b-3p, hsa-let-7a-5p, hsa-miR-122-5p, hsa-miR-769-5p, hsa-miR-30e-5p, hsa-miR-222-3p, hsa-miR-26b-5p, hsa-miR-29a-3p, hsa-miR-505-3p, hsa-miR-125b-5p, hsa-miR-877-5p, hsa-miR-27a-3p, hsa-miR-101-3p, hsa-miR-15b-5p, hsa-miR-1260a, hsa-miR-374a-5p, hsa-miR-124-3p, hsa-miR-940,
hsa-miR-760, hsa-miR-1301-3p, hsa-miR-423-5p, hsa-miR-324-3p, hsa-miR-128-3p, hsa-miR-197-3p, hsa-miR-1229-3p, hsa-miR-181b-5p, hsa-miR-18a-3p, hsa-miR-29b-3p, hsa-miR-1226-3p, hsa-miR-31-5p, hsa-miR-326, hsa-miR-29c-3p, hsa-miR-30e-3p, hsa-miR-200b-3p, hsa-miR-615-3p, hsa-miR-148a-3p, hsa-miR-1-3p, hsa-miR-625-5p, hsa-miR-146a-5p, hsa-miR-361-5p, hsa-miR-296-3p, hsa-miR-340-5p, hsa-miR-221-3p,
hsa-miR-103a-3p, hsa-miR-33a-5p, hsa-miR-424-5p, hsa-miR-100-5p, hsa-miR-155-5p, hsa-let-7d-5p, hsa-miR-93-5p, hsa-miR-25-3p, hsa-miR-19b-3p, hsa-miR-92b-3p, hsa-miR-532-3p, hsa-miR-215-5p, hsa-miR-200c-3p, hsa-miR-92a-3p, hsa-miR-34a-5p, hsa-miR-320a-3p, hsa-miR-7-5p, hsa-miR-132-3p, hsa-let-7e-5p, hsa-miR-27b-3p, hsa-miR-455-3p

microRNA set: GO0003725 double stranded rna binding
